Organism: Homo sapiens
Source: miEAA, HMDD precursor

microRNAs (3):
- hsa-mir-10a
- hsa-mir-210
- hsa-mir-563

microRNA set: Vascular Myelopathy
